Organism: Mus musculus
Source: miEAA, miRPathDB GO Biological process mature

microRNAs (12):
mmu-miR-135a-5p mmu-miR-135b-5p mmu-miR-23a-3p mmu-miR-23b-3p mmu-miR-291a-5p mmu-miR-291b-5p mmu-miR-3086-3p mmu-miR-449b mmu-miR-449c-5p mmu-miR-511-5p mmu-miR-532-5p mmu-miR-582-5p

microRNA set: axis elongation
